Abnormal Kidney Cortex Morphology MP:0000521
Mus musculus, Enrichr library MGI Mammalian Phenotype Level 4 2024

Set type: genes associated with a phenotype
Resource: http://www.informatics.jax.org/

Genes (29):
Agtr2, Ptgs2, Acss2, Gpc3, Slc3a1, Cep55, Nphs2, Six2, Fgfr2, Pkhd1, Notch2, Tns1, Ace, Kif26b, Xdh, Bdkrb2, Abca1, Psap, REN, Bcl2, Hspa4l, Aqp11, Kl, Sall1, Pbx1,
Nos3, Tns2, Agt, Col4a4
